Organism: Homo sapiens
Source: miEAA, miRPathDB GO Biological process mature

microRNAs (2):
- hsa-miR-212-3p
- hsa-miR-9-5p

microRNA set: positive regulation of long-term synaptic potentiation
